Organism: Homo sapiens
Source: Enrichr library GeDiPNet 2023
Set type: genes associated with a disease
Resource: http://gedipnet.bicnirrh.res.in/

Genes (22):
- ALDOB (aldolase, fructose-bisphosphate B)
- ATXN2 (ataxin 2)
- C1S (complement C1s)
- CCL2 (C-C motif chemokine ligand 2)
- CCL5 (C-C motif chemokine ligand 5)
- CXCL1 (C-X-C motif chemokine ligand 1)
- HLA-DQA1 (major histocompatibility complex, class II, DQ alpha 1)
- HLA-DQA2 (major histocompatibility complex, class II, DQ alpha 2)
- HLA-DQB1 (major histocompatibility complex, class II, DQ beta 1)
- IFNG (interferon gamma)
- IL10 (interleukin 10)
- IL13 (interleukin 13)
- IL18 (interleukin 18)
- IL2 (interleukin 2)
- IL22 (interleukin 22)
- IL4 (interleukin 4)
- IL5 (interleukin 5)
- IL6 (interleukin 6)
- IL9 (interleukin 9)
- LEP (leptin)
- SH2B3 (SH2B adaptor protein 3)
- TGFB1 (transforming growth factor beta 1)

Set: Autoimmune Hepatitis
